Phenotype: Strabismus
Organism: Homo sapiens
Source: Human Phenotype Ontology gene annotations (part 1 of 4)
A misalignment of the eyes so that the visual axes deviate from bifoveal fixation. The classification of strabismus may be based on a number of features including the relative position of the eyes, whether the deviation is latent or manifest, intermittent or constant, concomitant or otherwise and according to the age of onset and the relevance of any associated refractive error.
Identifier: HP:0000486
Synonyms: Cross-eyed; Squint; Squint eyes
Parent terms: is a Abnormal conjugate eye movement
Child terms with annotated genes: Monocular strabismus (1); Esodeviation (254); Exodeviation (154); Incomitant strabismus (29); Hyperdeviation (4); Hypodeviation (3); Heterophoria (13); Heterotropia (304)

Genes with this phenotype in their diseases (1068):
- AARS1: Trichothiodystrophy (ORPHA:33364, occasional)
- AASS (aminoadipate-semialdehyde synthase): Hyperlysinemia (ORPHA:2203, occasional)
- ABCA4: severe early-childhood-onset retinal dystrophy (OMIM:248200, 1/1)
- ABCB7: X-linked sideroblastic anemia and spinocerebellar ataxia (ORPHA:2802, frequent); X-linked sideroblastic anemia with ataxia (OMIM:301310, 3/3)
- ABCC8: hypoglycemia, leucine-induced (OMIM:240800)
- ABCD1: CADDS (ORPHA:369942, occasional)
- ABHD5: Dorfman-Chanarin disease (OMIM:275630); Neutral lipid storage disease with ichthyosis (ORPHA:98907, frequent)
- ACBD6: neurodevelopmental disorder with progressive movement abnormalities (OMIM:620785, 1/45)
- ACO2: infantile cerebellar-retinal degeneration (OMIM:614559, 5/8)
- ACOX1: Peroxisomal acyl-CoA oxidase deficiency (ORPHA:2971, frequent); peroxisomal acyl-CoA oxidase deficiency (OMIM:264470)
- ACSL4: Alport syndrome-intellectual disability-midface hypoplasia-elliptocytosis syndrome (ORPHA:86818, occasional)
- ADA2: Diamond-Blackfan anemia (ORPHA:124, very rare)
- ADAMTS15: arthrogryposis, distal, type 12 (OMIM:620545, 2/5)
- ADAMTS2: Dermatosparaxis Ehlers-Danlos syndrome (ORPHA:1901, frequent)
- ADAMTS3: hennekam lymphangiectasia-lymphedema syndrome 3 (OMIM:618154, 2/2)
- ADAMTSL2: Dermatosparaxis Ehlers-Danlos syndrome (ORPHA:1901, frequent)
- ADAT3: intellectual disability-strabismus syndrome (OMIM:615286); Intellectual disability-strabismus syndrome (ORPHA:363528, very frequent)
- ADD3: cerebral palsy, spastic quadriplegic, 3 (OMIM:617008)
- ADGRG1: Bilateral frontoparietal polymicrogyria (ORPHA:101070, occasional)
- ADNP: Helsmoortel-Van der Aa syndrome (ORPHA:404448, occasional); ADNP-related multiple congenital anomalies - intellectual disability - autism spectrum disorder (OMIM:615873, 1/10)
- ADPRS (ADP-ribosylserine hydrolase): neurodegeneration, childhood-onset, stress-induced, with variable ataxia and seizures (OMIM:618170, 2/11)
- ADSL: adenylosuccinate lyase deficiency (OMIM:103050, 4/7)
- AEBP1: Classical-like Ehlers-Danlos syndrome type 2 (ORPHA:536532, occasional)
- AFF3: KINSSHIP syndrome (OMIM:619297, 7/18)
- AFF4: Cognitive impairment-coarse facies-heart defects-obesity-pulmonary involvement-short stature-skeletal dysplasia syndrome (ORPHA:444077, occasional)
- AFG2A: microcephaly-intellectual disability-sensorineural hearing loss-epilepsy-abnormal muscle tone syndrome (OMIM:616577, 2/13)
- AGK: Sengers syndrome (OMIM:212350); Congenital cataract-hypertrophic cardiomyopathy-mitochondrial myopathy syndrome (ORPHA:1369, very frequent)
- AGO1: neurodevelopmental disorder with language delay and behavioral abnormalities, with or without seizures (OMIM:620292, 4/26)
- AGO2: Lessel-Kreienkamp syndrome (OMIM:619149, 7/21)
- AGTPBP1: neurodegeneration, childhood-onset, with cerebellar atrophy (OMIM:618276, 8/13); Pontocerebellar hypoplasia type 1 (ORPHA:2254, occasional)
- AHCY: S-adenosylhomocysteine hydrolase deficiency (ORPHA:88618, frequent)
- AHDC1: AHDC1-related intellectual disability-obstructive sleep apnea-mild dysmorphism syndrome (ORPHA:412069, frequent); AHDC1-related intellectual disability - obstructive sleep apnea - mild dysmorphism syndrome (OMIM:615829, 11/25)
- AHI1 (Abelson helper integration site 1): Joubert syndrome with ocular anomaly (ORPHA:220493, occasional); Isolated Joubert syndrome (ORPHA:475, occasional)
- AKT1: Proteus syndrome (ORPHA:744, occasional)
- ALDH18A1: Autosomal dominant cutis laxa (ORPHA:90348, occasional); ALDH18A1-related de Barsy syndrome (OMIM:219150); cutis laxa, autosomal dominant 3 (OMIM:616603, 2/8)
- ALDH1A3: Isolated complete colobomatous microphthalmia (ORPHA:35612, very frequent)
- ALDH3A2: Sjögren-Larsson syndrome (ORPHA:816, very rare)
- ALDH7A1 (aldehyde dehydrogenase 7 family member A1): pyridoxine-dependent epilepsy caused by ALDH7A1 mutant (OMIM:266100, 1/2)
- ALG1: ALG1-CDG (ORPHA:79327, frequent)
- ALG11: ALG11-congenital disorder of glycosylation (OMIM:613661); ALG11-CDG (ORPHA:280071, occasional)
- ALG12: ALG12-CDG (ORPHA:79324, occasional)
- ALG3: ALG3-congenital disorder of glycosylation (OMIM:601110)
- ALG6: ALG6-CDG (ORPHA:79320, occasional); ALG6-congenital disorder of glycosylation 1C (OMIM:603147)
- ALX3: Frontorhiny (ORPHA:391474, frequent)
- ALX4: Frontonasal dysplasia-alopecia-genital anomalies syndrome (ORPHA:228390, very frequent); frontonasal dysplasia with alopecia and genital anomaly (OMIM:613451, 2/2); Potocki-Shaffer syndrome (ORPHA:52022, frequent)
- AMMECR1: midface hypoplasia, hearing impairment, elliptocytosis, and nephrocalcinosis (OMIM:300990, 1/2); Alport syndrome-intellectual disability-midface hypoplasia-elliptocytosis syndrome (ORPHA:86818, occasional)
- AMPD2: pontocerebellar hypoplasia type 9 (OMIM:615809, 1/8)
- ANAPC7: Ferguson-Bonni neurodevelopmental syndrome (OMIM:619699, 5/11)
- ANKRD11: KBG syndrome (ORPHA:2332, frequent); 16q24.3 microdeletion syndrome (ORPHA:261250, occasional)
- ANKRD17: Chopra-Amiel-Gordon syndrome (OMIM:619504, 6/23)
- ANTXR1: GAPO syndrome (OMIM:230740, 2/2)
- AP1G1: Usmani-Riazuddin syndrome, autosomal dominant (OMIM:619467, 1/6)
- AP1S2: X-linked intellectual disability-Dandy-Walker malformation-basal ganglia disease-seizures syndrome (ORPHA:1568, very frequent)
- AP3B1: Hermansky-Pudlak syndrome 2 (OMIM:608233)
- AP3D1: X-linked recessive ocular albinism (ORPHA:54, frequent); Ocular albinism with late-onset sensorineural deafness (ORPHA:1000, frequent)
- AP4B1: Severe intellectual disability and progressive spastic paraplegia (ORPHA:280763, very rare)
- AP4E1: Severe intellectual disability and progressive spastic paraplegia (ORPHA:280763, very rare)
- AP4M1: hereditary spastic paraplegia 50 (OMIM:612936); Severe intellectual disability and progressive spastic paraplegia (ORPHA:280763, very rare)
- AP4S1: Severe intellectual disability and progressive spastic paraplegia (ORPHA:280763, very rare)
- APC2: Sotos syndrome (ORPHA:821, very rare)
- ARCN1: short stature, rhizomelic, with microcephaly, micrognathia, and developmental delay (OMIM:617164, 1/4)
- ARHGAP31: Adams-Oliver syndrome (ORPHA:974, frequent)
- ARHGEF2: neurodevelopmental disorder with midbrain and hindbrain malformations (OMIM:617523, 2/2)
- ARID1A: Coffin-Siris syndrome (ORPHA:1465, frequent); intellectual disability, autosomal dominant 14 (OMIM:614607, 1/1)
- ARID1B: Coffin-Siris syndrome (ORPHA:1465, frequent); Coffin-Siris syndrome 1 (OMIM:135900, 3/9)
- ARID2: Coffin-Siris syndrome (ORPHA:1465, frequent)
- ARL13B: Isolated Joubert syndrome (ORPHA:475, occasional)
- ARL3: Isolated Joubert syndrome (ORPHA:475, occasional)
- ARL6: Bardet-Biedl syndrome 1 (OMIM:209900); Bardet-Biedl syndrome (ORPHA:110, occasional)
- ARMC9: Isolated Joubert syndrome (ORPHA:475, occasional)
- ARNT2: Septo-optic dysplasia spectrum (ORPHA:3157, frequent)
- ARPC4: developmental delay, language impairment, and ocular abnormalities (OMIM:620141, 4/7)
- ARVCF (ARVCF delta catenin family member): 22q11.2 deletion syndrome (ORPHA:567, occasional)
- ARX: Corpus callosum agenesis-abnormal genitalia syndrome (ORPHA:2508, frequent); Early infantile developmental and epileptic encephalopathy (ORPHA:1934, very rare); corpus callosum agenesis-abnormal genitalia syndrome (OMIM:300004)
- ASCC3: intellectual developmental disorder, autosomal recessive 81 (OMIM:620700, 2/9)
- ASCL1: Haddad syndrome (ORPHA:99803, very frequent)
- ASH1L: intellectual developmental disorder, autosomal dominant 52 (OMIM:617796, 1/1)
- ASXL1: Bohring-Opitz syndrome (OMIM:605039, 3/6)
- ASXL3: Bainbridge-Ropers syndrome (OMIM:615485, 7/12); Bainbridge-Ropers syndrome (ORPHA:352577, frequent)
- ATCAY: Cayman type cerebellar ataxia (OMIM:601238, 4/5)
- ATG7: spinocerebellar ataxia, autosomal recessive 31 (OMIM:619422, 7/11)
- ATM: Ataxia-telangiectasia (ORPHA:100, very frequent); ataxia telangiectasia (OMIM:208900)
- ATOH7: Persistent hyperplastic primary vitreous (ORPHA:91495, occasional)
- ATP13A2: Autosomal recessive spastic paraplegia type 78 (ORPHA:513436, very frequent)
- ATP2B3: X-linked progressive cerebellar ataxia (OMIM:302500); X-linked non progressive cerebellar ataxia (ORPHA:314978, frequent)
- ATP5F1A: Isolated ATP synthase deficiency (ORPHA:254913, occasional)
- ATP5F1D: Isolated ATP synthase deficiency (ORPHA:254913, occasional)
- ATP5F1E: Isolated ATP synthase deficiency (ORPHA:254913, occasional)
- ATP5MK: Isolated ATP synthase deficiency (ORPHA:254913, occasional)
- ATP5PO: Isolated ATP synthase deficiency (ORPHA:254913, occasional)
- ATP6V0A2: autosomal recessive cutis laxa type 2A (OMIM:219200); Autosomal recessive cutis laxa type 2, classic type (ORPHA:357074, frequent)
- ATP6V1A: Autosomal recessive cutis laxa type 2, classic type (ORPHA:357074, frequent)
- ATP6V1B2: DOORS syndrome (ORPHA:79500, very rare)
- ATP6V1E1: autosomal recessive cutis laxa type 2C (OMIM:617402, 2/2); Autosomal recessive cutis laxa type 2, classic type (ORPHA:357074, frequent)
- ATP8A2: Dysequilibrium syndrome (ORPHA:1766, frequent)
- ATP9A: neurodevelopmental disorder with poor growth and behavioral abnormalities (OMIM:620242, 3/6)
- ATPAF2: Isolated ATP synthase deficiency (ORPHA:254913, occasional)
- ATR (ATR checkpoint kinase): Seckel syndrome 1 (OMIM:210600)
- ATXN7L3: Harel-Tora neurodevelopmental syndrome (OMIM:621377, 4/6)
- AUTS2: autism spectrum disorder due to AUTS2 deficiency (OMIM:615834, 6/23); Autism spectrum disorder due to AUTS2 deficiency (ORPHA:352490, frequent)
- B3GALNT2: Muscle-eye-brain disease (ORPHA:588, very frequent)
- B9D1: Isolated Joubert syndrome (ORPHA:475, occasional)
- B9D2: Isolated Joubert syndrome (ORPHA:475, occasional)
- BAP1: Kury-Isidor syndrome (OMIM:619762, 3/11)
- BAZ1B: Williams syndrome (ORPHA:904, frequent)
- BBIP1: Bardet-Biedl syndrome (ORPHA:110, occasional)
- BBS1: Bardet-Biedl syndrome 1 (OMIM:209900); Bardet-Biedl syndrome (ORPHA:110, occasional)
- BBS10 (Bardet-Biedl syndrome 10): Bardet-Biedl syndrome (ORPHA:110, occasional)
- BBS12: Bardet-Biedl syndrome (ORPHA:110, occasional)
- BBS2: Bardet-Biedl syndrome (ORPHA:110, occasional)
- BBS4: Bardet-Biedl syndrome (ORPHA:110, occasional)
- BBS5: Bardet-Biedl syndrome (ORPHA:110, occasional)
- BBS7 (Bardet-Biedl syndrome 7): Bardet-Biedl syndrome (ORPHA:110, occasional)
- BBS9: Bardet-Biedl syndrome (ORPHA:110, occasional); Bardet-Biedl syndrome 9 (OMIM:615986, 1/2)
- BCAP31: CADDS (ORPHA:369942, occasional); severe motor and intellectual disabilities-sensorineural deafness-dystonia syndrome (OMIM:300475, 5/6); Severe motor and intellectual disabilities-sensorineural deafness-dystonia syndrome (ORPHA:369939, frequent)
- BCAS3: Hengel-Maroofian-Schols syndrome (OMIM:619641, 10/15)
- BCL11A: 2p15p16.1 microdeletion syndrome (ORPHA:261349, frequent); Dias-Logan syndrome (OMIM:617101, 8/8)
- BCORL1: Shukla-Vernon syndrome (OMIM:301029, 1/5)
- BEST1: Isolated complete colobomatous microphthalmia (ORPHA:35612, very frequent); autosomal dominant vitreoretinochoroidopathy (OMIM:193220)
- BICRA: Coffin-Siris syndrome 12 (OMIM:619325, 5/12)
- BLOC1S5: Hermansky-Pudlak syndrome 11 (OMIM:619172, 1/2)
- BLTP1: Alkuraya-Kucinskas syndrome (OMIM:617822)
- BRAF: Noonan syndrome 7 (OMIM:613706, 3/5); cardiofaciocutaneous syndrome 1 (OMIM:115150, 9/19); Noonan syndrome (ORPHA:648, frequent); 1 more
- BRCA1: Fanconi anemia (ORPHA:84, occasional)
- BRCA2: Fanconi anemia (ORPHA:84, occasional)
- BRD4: Cornelia de Lange syndrome (ORPHA:199, occasional); Cornelia de Lange syndrome 6 (OMIM:620568, 3/7)
- BRF1: Cerebellar-facial-dental syndrome (ORPHA:444072, occasional); cerebellar-facial-dental syndrome (OMIM:616202, 1/6)
- BRIP1: Fanconi anemia (ORPHA:84, occasional)
- BUD23: Williams syndrome (ORPHA:904, frequent)
- CA8: cerebellar ataxia, intellectual disability, and dysequilibrium syndrome 3 (OMIM:613227); Dysequilibrium syndrome (ORPHA:1766, frequent)
- CABP4: cone-rod synaptic disorder, congenital nonprogressive (OMIM:610427, occasional)
- CACHD1: Davis-Wells syndrome (OMIM:621566, 2/4)
- CACNA1A: developmental and epileptic encephalopathy, 42 (OMIM:617106, 1/5)
- CACNA1B: neurodevelopmental disorder with seizures and nonepileptic hyperkinetic movements (OMIM:618497, 3/6)
- CACNA1E: Early infantile developmental and epileptic encephalopathy (ORPHA:1934, very rare)
- CACNA1G: spinocerebellar ataxia 42, early-onset, severe, with neurodevelopmental deficits (OMIM:618087, 3/4); Spinocerebellar ataxia type 42 (ORPHA:458803, occasional)
- CACNA2D2: cerebellar atrophy with seizures and variable developmental delay (OMIM:618501)
- CAMK2A: intellectual developmental disorder, autosomal dominant 53 (OMIM:617798, 1/14)
- CAMK2B: intellectual developmental disorder, autosomal dominant 54 (OMIM:617799, 2/10)
- CAMK2G: intellectual developmental disorder 59 (OMIM:618522, 1/1)
- CAMTA1: Non-progressive cerebellar ataxia with intellectual disability (ORPHA:314647, frequent); cerebellar dysfunction with variable cognitive and behavioral abnormalities (OMIM:614756, 3/14)
- CAPRIN1: neurodevelopmental disorder with language impairment, autism, and attention deficit-hyperactivity disorder (OMIM:620782, 3/12)
- CARS1: Trichothiodystrophy (ORPHA:33364, occasional)
- CASK: syndromic X-linked intellectual disability Najm type (OMIM:300749, occasional); X-linked intellectual disability, Najm type (ORPHA:163937, frequent); Early infantile developmental and epileptic encephalopathy (ORPHA:1934, very rare)
- CASZ1: 1p36 deletion syndrome (ORPHA:1606, frequent)
- CBL: Noonan syndrome (ORPHA:648, frequent)
- CBS: Homocystinuria due to cystathionine beta-synthase deficiency (ORPHA:394, occasional)
- CBY1: Isolated Joubert syndrome (ORPHA:475, occasional)
- CC2D2A: Joubert syndrome with oculorenal defect (ORPHA:2318, occasional); Joubert syndrome with hepatic defect (ORPHA:1454, occasional); COACH Syndrome 2 (OMIM:619111, 1/1)
- CCDC174: severe hypotonia-psychomotor developmental delay-strabismus-cardiac septal defect syndrome (OMIM:616816)
- CCDC28B: Bardet-Biedl syndrome 1 (OMIM:209900)
- CD96: C syndrome (OMIM:211750); C syndrome (ORPHA:1308, frequent)
- CDC42: Takenouchi-Kosaki syndrome (ORPHA:487796, occasional)
- CDC42BPB: Chilton-Okur-Chung neurodevelopmental syndrome (OMIM:619841, 1/12)
- CDC45: Meier-Gorlin syndrome 7 (OMIM:617063, 1/15)
- CDCA7: immunodeficiency-centromeric instability-facial anomalies syndrome 3 (OMIM:616910)
- CDH11: Elsahy-Waters syndrome (OMIM:211380, 1/2); Branchioskeletogenital syndrome (ORPHA:1299, very frequent)
- CDH2: agenesis of corpus callosum, cardiac, ocular, and genital syndrome (OMIM:618929, 3/9)
- CDH3 (cadherin 3): EEM syndrome (ORPHA:1897, occasional)
- CDK10: Al Kaissi syndrome (OMIM:617694, 1/9)
- CDK13: congenital heart defects, dysmorphic facial features, and intellectual developmental disorder (OMIM:617360, 3/7)
- CDK8: intellectual developmental disorder with hypotonia and behavioral abnormalities (OMIM:618748, 4/12)
- CDKL5: Early infantile developmental and epileptic encephalopathy (ORPHA:1934, very rare)
- CDON: Microform holoprosencephaly (ORPHA:280200, occasional)
- CEP104: Isolated Joubert syndrome (ORPHA:475, occasional)
- CEP120: Joubert syndrome with ocular anomaly (ORPHA:220493, occasional); Isolated Joubert syndrome (ORPHA:475, occasional); Joubert syndrome 31 (OMIM:617761, 1/4)
- CEP152: Seckel syndrome 5 (OMIM:613823, 2/8)
- CEP19: Bardet-Biedl syndrome (ORPHA:110, occasional)
- CEP290: Bardet-Biedl syndrome (ORPHA:110, occasional); Joubert syndrome with oculorenal defect (ORPHA:2318, occasional)
- CEP41: Joubert syndrome with ocular anomaly (ORPHA:220493, occasional); Isolated Joubert syndrome (ORPHA:475, occasional)
- CEP83: nephronophthisis 18 (OMIM:615862, 1/6)
- CEP85L (centrosomal protein 85L): Posterior-predominant lissencephaly-broad flat pons and medulla-midline crossing defects syndrome (ORPHA:572013, frequent)
- CFAP418: Bardet-Biedl syndrome (ORPHA:110, occasional)
- CHAMP1: neurodevelopmental disorder with hypotonia, impaired language, and dysmorphic features (OMIM:616579, 2/5)
- CHAT: congenital myasthenic syndrome 6 (OMIM:254210)
- CHD3: Snijders Blok-Campeau syndrome (OMIM:618205, 10/33)
- CHD6: Hallermann-Streiff syndrome (ORPHA:2108, occasional)
- CHD7: CHARGE syndrome (ORPHA:138, frequent)
- CHN1: Duane retraction syndrome 2 (OMIM:604356); Duane retraction syndrome (ORPHA:233, very frequent)
- CHRNA7: 15q13.3 microdeletion syndrome (ORPHA:199318, occasional); chromosome 15q13.3 microdeletion syndrome (OMIM:612001, 3/19)
- CHRNE: congenital myasthenic syndrome 4C (OMIM:608931); congenital myasthenic syndrome 4A (OMIM:605809)
- CHRNG: Autosomal recessive multiple pterygium syndrome (ORPHA:2990, occasional)
- CHST14: Musculocontractural Ehlers-Danlos syndrome (ORPHA:2953, frequent); Ehlers-Danlos syndrome, musculocontractural type 1 (OMIM:601776, 5/6)
- CLCN3: neurodevelopmental disorder with hypotonia and brain abnormalities (OMIM:619512, 5/9)
- CLCN4: intellectual disability, X-linked 49 (OMIM:300114, occasional); CLCN4-related X-linked intellectual disability syndrome (ORPHA:485350, occasional)
- CLDN11 (claudin 11): leukodystrophy, hypomyelinating, 22 (OMIM:619328, 3/3)
- CLDN16 (claudin 16): renal hypomagnesemia 3 (OMIM:248250, 1/17)
- CLDN19: renal hypomagnesemia 5 with ocular involvement (OMIM:248190)
- CLIP2: Williams syndrome (ORPHA:904, frequent)
- CLP1: pontocerebellar hypoplasia type 10 (OMIM:615803, 2/2); Pontocerebellar hypoplasia type 10 (ORPHA:411493, very rare)
- CLTCL1: Congenital insensitivity to pain with severe intellectual disability (ORPHA:453510, frequent)
- CLTRN: Hartnup disease (ORPHA:2116, frequent)
- CNOT3 (CCR4-NOT transcription complex subunit 3): intellectual developmental disorder with speech delay, autism, and dysmorphic facies (OMIM:618672, 4/16)
- CNTNAP2: cortical dysplasia-focal epilepsy syndrome (OMIM:610042, 3/3)
- COG3: congenital disorder of glycosylation, type IIbb (OMIM:620546, 1/2)
- COG5: COG5-CDG (ORPHA:263487, occasional)
- COL11A1: Marshall syndrome (ORPHA:560, occasional)
- COL11A2: Autosomal recessive otospondylomegaepiphyseal dysplasia (ORPHA:1427, very rare)
- COL18A1: Knobloch syndrome (ORPHA:1571, occasional)
- COL1A2: Cardiac-valvular Ehlers-Danlos syndrome (ORPHA:230851, frequent)
- COL25A1: Congenital fibrosis of extraocular muscles (ORPHA:45358, very frequent)
- COL2A1: Spondylometaphyseal dysplasia, 'corner fracture' type (ORPHA:93315, very rare)
- COL4A2 (collagen type IV alpha 2 chain): autosomal recessive brain small vessel disease 2B (OMIM:621414, 1/1)
- COLEC11: 3MC syndrome 2 (OMIM:265050)
- COMT: 22q11.2 deletion syndrome (ORPHA:567, occasional)
- COQ8A: Autosomal recessive ataxia due to ubiquinone deficiency (ORPHA:139485, occasional); autosomal recessive ataxia due to ubiquinone deficiency (OMIM:612016, 1/2)
- CPAP: microcephaly 6, primary, autosomal recessive (OMIM:608393, 2/2)
- CPLANE1: Isolated Joubert syndrome (ORPHA:475, occasional)
- CPLX1: Wolf-Hirschhorn syndrome (OMIM:194190, frequent); Wolf-Hirschhorn syndrome (ORPHA:280, occasional); developmental and epileptic encephalopathy, 63 (OMIM:617976, 1/3)
- CPSF3: neurodevelopmental disorder with microcephaly, hypotonia, nystagmus, and seizures (OMIM:619876, 4/8)
- CRB1: Isolated complete colobomatous microphthalmia (ORPHA:35612, very frequent)
- CREBBP: Menke-Hennekam syndrome 1 (OMIM:618332, 26/48); Rubinstein-Taybi syndrome due to CREBBP mutations (OMIM:180849, 2/2); Rubinstein-Taybi syndrome due to CREBBP mutations (ORPHA:353277, occasional); 1 more
- CRELD1 (CRELD disulfide isomerase 1): Jeffries-Lakhani neurodevelopmental syndrome (OMIM:620771, 4/4)
- CRIPTO: Microform holoprosencephaly (ORPHA:280200, occasional)
- CRNKL1: progressive microcephaly with simplified gyral pattern and cerebellar hypoplasia (OMIM:621436, 1/1)
- CRPPA: Muscle-eye-brain disease (ORPHA:588, very frequent)
- CRYAA: cataract 9 multiple types (OMIM:604219)
- CSPP1: Joubert syndrome 21 (OMIM:615636); Isolated Joubert syndrome (ORPHA:475, occasional)
- CTBP1: Wolf-Hirschhorn syndrome (OMIM:194190, frequent); Wolf-Hirschhorn syndrome (ORPHA:280, occasional)
- CTCF: CTCF-related neurodevelopmental disorder (ORPHA:363611, frequent); CTCF-related neurodevelopmental disorder (OMIM:615502, 2/4)
- CTDP1: Congenital cataracts-facial dysmorphism-neuropathy syndrome (ORPHA:48431, very frequent)
- CTNNB1: Intellectual disability-eye abnormalities-microcephaly-peripheral spasticity syndrome (ORPHA:404473, occasional); severe intellectual disability-progressive spastic diplegia syndrome (OMIM:615075, 1/4)
- CTSK: Pycnodysostosis (ORPHA:763, very rare)
- CWF19L1: autosomal recessive spinocerebellar ataxia 17 (OMIM:616127, 1/1)
- CYB5R3: methemoglobinemia due to deficiency of methemoglobin reductase (OMIM:250800)
- CYP1B1: Peters anomaly (ORPHA:708, very rare)
- DACT1: Townes-Brocks syndrome (ORPHA:857, occasional)
- DBR1: Trichothiodystrophy (ORPHA:33364, occasional)
- DCC: Horizontal gaze palsy with progressive scoliosis (ORPHA:2744, frequent)
- DCN: congenital stromal corneal dystrophy (OMIM:610048, 4/11)
- DDB2: Xeroderma pigmentosum (ORPHA:910, frequent)
- DDHD2: hereditary spastic paraplegia 54 (OMIM:615033, 9/12); Autosomal recessive spastic paraplegia type 54 (ORPHA:320380, frequent)
- DDOST: DDOST-congenital disorder of glycosylation (OMIM:614507, 1/1)
- DDX3X: intellectual disability, X-linked 102 (OMIM:300958, 2/5)
- DDX6: intellectual developmental disorder with impaired language and dysmorphic facies (OMIM:618653, 3/4)
- DGUOK: Adult-onset multiple mitochondrial DNA deletion syndrome due to DGUOK deficiency (ORPHA:329314, occasional)
- DHCR24: desmosterolosis (OMIM:602398, 6/9); Desmosterolosis (ORPHA:35107, frequent)
- DHCR7: Smith-Lemli-Opitz syndrome (ORPHA:818, occasional); Smith-Lemli-Opitz syndrome (OMIM:270400)
- DHODH: Postaxial acrofacial dysostosis (ORPHA:246, occasional)
- DHX30: neurodevelopmental disorder with severe motor impairment and absent language (OMIM:617804, 6/12)
- DHX37: neurodevelopmental disorder with brain anomalies and with or without vertebral or cardiac anomalies (OMIM:618731, 1/5)
- DISP1: Microform holoprosencephaly (ORPHA:280200, occasional)
- DKC1: dyskeratosis congenita, X-linked (OMIM:305000)
- DLAT (dihydrolipoamide S-acetyltransferase): Pyruvate dehydrogenase E2 deficiency (ORPHA:79244, occasional)
- DLG3: intellectual developmental disorder, X-linked 90 (OMIM:300850, 3/8)
- DLG4: intellectual developmental disorder 62 (OMIM:618793, 2/3)
- DLL1: Microform holoprosencephaly (ORPHA:280200, occasional)
- DLL4: Adams-Oliver syndrome (ORPHA:974, frequent)
- DMXL2: Early infantile developmental and epileptic encephalopathy (ORPHA:1934, very rare)
- DNAJC30: Williams syndrome (ORPHA:904, frequent)
- DNM1L: DNM1L-related encephalopathy due to mitochondrial and peroxisomal fission defect (ORPHA:330050, occasional)
- DNMT3A (DNA methyltransferase 3 alpha): Heyn-Sproul-Jackson syndrome (OMIM:618724)
- DOCK6: Adams-Oliver syndrome (ORPHA:974, frequent); Adams-Oliver syndrome 2 (OMIM:614219, occasional)
- DOHH: neurodevelopmental disorder with microcephaly, cerebral atrophy, and visual impairment (OMIM:620066, 3/5)
- DOLK: DK1-CDG (ORPHA:91131, occasional)
- DOT1L: Nil-Deshwar neurodevelopmental syndrome (OMIM:621265, 1/9)
- DPAGT1: DPAGT1-CDG (ORPHA:86309, occasional)
- DPF2: Coffin-Siris syndrome (ORPHA:1465, frequent); Coffin-Siris syndrome 7 (OMIM:618027, 2/8)
- DPM1: congenital disorder of glycosylation type 1E (OMIM:608799); DPM1-CDG (ORPHA:79322, occasional)
- DPM2: congenital muscular dystrophy with intellectual disability and severe epilepsy (OMIM:615042); Congenital muscular dystrophy with intellectual disability and severe epilepsy (ORPHA:329178, occasional)
- DPYD: Dihydropyrimidine dehydrogenase deficiency (ORPHA:1675, occasional)
- DPYSL5: Ritscher-Schinzel syndrome 4 (OMIM:619435, 5/8)
- DSE: Musculocontractural Ehlers-Danlos syndrome (ORPHA:2953, frequent)
- DVL1: Autosomal dominant Robinow syndrome (ORPHA:3107, occasional)
- DVL3: Autosomal dominant Robinow syndrome (ORPHA:3107, occasional)
- DYNC2LI1: Ellis-Van Creveld syndrome (ORPHA:289, frequent)
- DYRK1A: Intellectual disability syndrome due to a DYRK1A point mutation (ORPHA:464311, occasional); DYRK1A-related intellectual disability syndrome due to 21q22.13q22.2 microdeletion (ORPHA:268261, occasional)
- EBF3: Distal deletion 10q syndrome (ORPHA:96148, frequent); hypotonia, ataxia, and delayed development syndrome (OMIM:617330, 11/13)
- EDEM3: congenital disorder of glycosylation, type 2v (OMIM:619493, 1/12)
- EEFSEC: neurodevelopmental disorder with progressive spasticity and brain abnormalities (OMIM:621102, 2/7)
- EHMT1: Kleefstra syndrome 1 (OMIM:610253, 24/76)
- EIF2AK3 (eukaryotic translation initiation factor 2 alpha kinase 3): Wolcott-Rallison syndrome (ORPHA:1667, occasional)
- EIF2S3 (eukaryotic translation initiation factor 2 subunit gamma): MEHMO syndrome (OMIM:300148)
- EIF3F: intellectual developmental disorder, autosomal recessive 67 (OMIM:618295, 3/21)
- EIF4H: Williams syndrome (ORPHA:904, frequent)
- ELFN1: Dursun-Ozgul neurodevelopmental syndrome (OMIM:621344, 5/12)
- ELN (elastin): Autosomal dominant cutis laxa (ORPHA:90348, occasional); Williams syndrome (ORPHA:904, frequent); Williams-Beuren syndrome (OMIM:194050, frequent)
- ELOVL4: Spinocerebellar ataxia type 34 (ORPHA:1955, occasional)
- EMC1: Global developmental delay-visual anomalies-progressive cerebellar atrophy-truncal hypotonia syndrome (ORPHA:480898, occasional)
